Kinase: DCLK1 (doublecortin like kinase 1)
Organism: Homo sapiens
Source: PTMsigDB
Category: kinase substrate sites from in vitro kinase-to-phosphosite screens

Substrates and sites (21):
- MYH9 (myosin heavy chain 9): S1915
- DCLK1 (doublecortin like kinase 1): S722; S363; S364; S32
- SHTN1 (shootin 1): S473
- PEA15 (proliferation and apoptosis adaptor protein 15): S116
- CAT (catalase): S517; T511
- UBE2M (ubiquitin conjugating enzyme E2 M): T176
- ACTB (actin beta): S232; T229
- LDHA (lactate dehydrogenase A): T322
- PFKP (phosphofructokinase, platelet): S386
- ALDOA (aldolase, fructose-bisphosphate A): S17
- GFPT1 (glutamine--fructose-6-phosphate transaminase 1): S243
- PLIN3 (perilipin 3): T204
- NDRG3 (NDRG family member 3): T243
- EIF4A1 (eukaryotic translation initiation factor 4A1): S394
- TIMM44 (translocase of inner mitochondrial membrane 44): S193
- HERC2 (HECT and RLD domain containing E3 ubiquitin protein ligase 2): S1942
- ALDOC (aldolase, fructose-bisphosphate C): S17
- SUPT16H (SPT16 homolog, facilitates chromatin remodeling subunit): S650
- ACTN4 (actinin alpha 4): T69
- SOD1 (superoxide dismutase 1): S99
- PALLD (palladin, cytoskeletal associated protein): S479
